Organism: Homo sapiens
Source: Enrichr library GeDiPNet 2023
Set type: genes associated with a disease
Resource: http://gedipnet.bicnirrh.res.in/

Genes (17):
TMEM258, PHF6, PALB2, EPG5, NIPBL, HUWE1, PUF60, MAMLD1, SETBP1, HOXD13, SRCAP, TFAP2A, RLIM, MYRF, MTM1, EXOC6B, DYRK1A

Gene list: Penile Hypospadias
